# OVOL2 (ovo like zinc finger 2) (part 2 of 2)

Organism: Homo sapiens
Source: TFLink, small- and large-scale evidence

Targets, continued:
MTRF1, MTRF1L, MTRFR, MTTP, MTURN, MTX1, MTX2, MTX3, MUL1, MUS81, MUTYH, MVB12A, MVK, MXD3, MXI1, MYBBP1A, MYC, MYCBP, MYCL, MYD88, MYDGF, MYEOV, MYG1, MYH10, MYL11,
MYL12B, MYL5, MYL6B, MYLIP, MYNN, MYO10, MYO18A, MYO19, MYO1B, MYO9B, MYOM2, MYORG, MYPOP, MYSM1, MZF1, MZT1, MZT2A, MZT2B, NAA16, NAA20, NAA25, NAA38, NAA40, NAA60, NAB1,
NAB2, NABP2, NADK, NAE1, NAGK, NAIF1, NAMPT, NANP, NANS, NAP1L4, NAPA, NAPB, NAPRT, NARF, NARS1, NAT10, NAV1, NBEAL1, NBL1, NBPF3, NBR1, NCAPD2, NCAPD3, NCAPG, NCAPH,
NCAPH2, NCBP3, NCDN, NCKAP5L, NCOR1, NCOR2, NCSTN, NDE1, NDEL1, NDFIP2, NDRG2, NDUFA11, NDUFA12, NDUFA2, NDUFA3, NDUFA6, NDUFA7, NDUFAB1, NDUFAF1, NDUFAF2, NDUFAF4, NDUFAF5, NDUFAF7, NDUFAF8, NDUFB1,
NDUFB10, NDUFB2, NDUFB3, NDUFB6, NDUFB9, NDUFS1, NDUFS2, NDUFS3, NDUFS6, NDUFS7, NDUFS8, NDUFV1, NDUFV2, NDUFV3, NEBL, NECAB3, NECAP2, NECTIN1, NECTIN3, NEDD1, NEDD4L, NEDD8, NEDD8-MDP1, NEDD9, NEIL1,
NEK1, NEK10, NEK11, NEK6, NEK8, NEK9, NELFCD, NELFE, NEMF, NEMP1, NET1, NEU1, NEURL2, NEURL4, NFE2L1, NFE2L2, NFIA, NFIB, NFIC, NFKB2, NFKBIB, NFKBID, NFKBIZ, NFS1, NFU1,
NFX1, NFYC, NGDN, NHEJ1, NHERF1, NHLRC3, NHP2, NIBAN3, NICOL1, NIP7, NIPA1, NIPAL1, NIPAL2, NIT1, NKAPD1, NKX2-1, NKX3-2, NLE1, NLGN1, NLK, NLRC5, NLRX1, NMB, NME6, NME7,
NMRAL1, NMRK1, NMT1, NMT2, NNT, NOA1, NOC3L, NOC4L, NOCT, NOD1, NOL10, NOL11, NOL3, NOL9, NONO, NOP10, NOP16, NOP2, NOP53, NOP56, NOP9, NOSIP, NOTCH1, NPAT, NPC1,
NPDC1, NPHP4, NPM3, NPRL3, NPY1R, NR1H3, NR2C1, NR2F1, NR2F2, NR2F6, NR3C2, NR4A2, NR4A3, NR6A1, NRAS, NRBF2, NRBP1, NRDC, NRF1, NRGN, NRIP1, NRL, NRXN3, NSA2, NSD1,
NSD2, NSMCE1, NSMCE3, NSUN2, NSUN3, NSUN4, NSUN6, NT5C3A, NT5E, NTMT1, NTNG1, NTPCR, NUB1, NUBP1, NUBP2, NUBPL, NUCB2, NUCKS1, NUDC, NUDCD1, NUDCD3, NUDT1, NUDT16, NUDT17, NUDT2,
NUDT22, NUDT4, NUDT4B, NUDT6, NUDT7, NUDT9, NUMA1, NUMB, NUP153, NUP155, NUP205, NUP37, NUP50, NUP62, NUP85, NUP88, NUP98, NUS1, NUTF2, NUTM1, NVL, NWD1, NXN, NXPE3, NXT1,
NXT2, OAS1, OAT, OAZ1, OAZ2, OAZ3, OBSCN-AS1, OCEL1, OCIAD1, OCLN, ODAD3, ODAD4, ODF2L, OFD1, OGDH, OGG1, OLA1, OOSP2, OR4F15, OR4F6, OR5AR1, ORAI1, ORC1, ORC2, ORC3,
ORC5, ORC6, ORMDL2, OS9, OSBP, OSBP2, OSBPL10, OSBPL1A, OSBPL2, OSBPL3, OSBPL6, OSBPL7, OSBPL8, OSBPL9, OSCAR, OSCP1, OSGEP, OSGEPL1, OSGIN2, OSTF1, OTUD5, OVCA2, OXA1L, OXCT1, OXLD1,
OXNAD1, OXSR1, P2RY2, P3H1, P3H2, P4HA1, PABPC1, PABPC1L, PACRG, PAEP, PAFAH2, PAIP1, PAK1, PALB2, PALD1, PALLD, PALS1, PALS2, PAM, PANK1, PANK2, PANK3, PANX1, PAPOLA, PAPSS1,
PAQR5, PARG, PARK7, PARL, PARN, PARP16, PARP2, PARP6, PARPBP, PARS2, PARVB, PASK, PATL1, PATL2, PAWR, PAX9, PAXBP1, PAXIP1, PBK, PCBP2, PCBP4, PCCA, PCCB, PCDH1, PCDHA11,
PCDHGB1, PCGF1, PCGF3, PCID2, PCIF1, PCLAF, PCLO, PCMTD1, PCNP, PCNX4, PCSK5, PCYOX1, PCYT1A, PDAP1, PDCD11, PDCD2, PDCD2L, PDCD6, PDCD6IP, PDCL3, PDE11A, PDE2A, PDE4A, PDE4C, PDE4D,
PDF, PDGFA, PDGFB, PDHB, PDHX, PDIA3, PDIA5, PDK1, PDK2, PDLIM7, PDP1, PDP2, PDSS1, PDSS2, PDXDC1, PDZD11, PDZD2, PEAK1, PELP1, PEMT, PEPD, PER1, PERP, PET117, PEX11A,
PEX11B, PEX12, PEX19, PEX5, PEX6, PFDN2, PFDN4, PFDN5, PFKFB2, PFKFB3, PFKM, PFKP, PFN4, PGAM5, PGAP1, PGAP2, PGAP3, PGAP4, PGAP6, PGBD2, PGBD3, PGBD4, PGCKA1, PGM2, PGM2L1,
PGP, PGPEP1, PGRMC1, PHACTR3, PHAX, PHB1, PHC3, PHETA1, PHF1, PHF19, PHF2, PHF23, PHF5A, PHF8, PHIP, PHKA2, PHKB, PHKG2, PHLDA2, PHLDB1, PHLPP1, PHOSPHO2, PHPT1, PHRF1, PHTF2,
PHYKPL, PI4K2A, PIAS1, PICALM, PICK1, PIERCE1, PIERCE2, PIF1, PIGF, PIGG, PIGK, PIGM, PIGN, PIGO, PIGP, PIGS, PIGT, PIGU, PIGW, PIH1D1, PIH1D2, PIK3C2B, PIK3CB, PIK3IP1, PIK3R1,
PIK3R2, PIK3R3, PIK3R4, PIM1, PIM2, PIN1, PIN4, PINX1, PIP4K2B, PIP4K2C, PIP4P1, PISD, PITPNM3, PITX2, PIWIL1, PJVK, PKD1, PKIG, PKMYT1, PKN3, PLA2G15, PLA2G2A, PLA2G6, PLAA, PLAC8,
PLBD1, PLCB1, PLCD1, PLCD3, PLCXD3, PLD3, PLD6, PLEKHA5, PLEKHA8, PLEKHF2, PLEKHG4, PLEKHG5, PLEKHG7, PLEKHH2, PLEKHH3, PLEKHM3, PLEKHO2, PLGRKT, PLIN3, PLK2, PLK3, PLLP, PLOD1, PLPBP, PLPP1,
PLPP3, PLPP6, PLRG1, PLS1, PLSCR1, PLSCR4, PLXDC1, PLXNA3, PLXNB1, PMAIP1, PMEL, PMF1, PMFBP1, PMM1, PMS2, PNKD, PNKP, PNMA2, PNP, PNPLA3, PNPLA6, PNPLA8, PNPO, PNPT1, PNRC1,
POC1A, POC5, POFUT3, POGLUT1, POLA1, POLA2, POLD3, POLDIP2, POLDIP3, POLE, POLE4, POLG, POLK, POLN, POLQ, POLR1A, POLR1B, POLR1C, POLR1D, POLR1E, POLR1F, POLR1G, POLR2B, POLR2C, POLR2F,
POLR2G, POLR2M, POLR3B, POLR3C, POLR3D, POLR3E, POLR3F, POLR3G, POM121, POM121L2, POMGNT1, POMK, POMP, POMT1, POMT2, PON3, POP5, POP7, POT1, POU2AF1, POU2F1, POU3F2, POU6F1, PPA1, PPA2,
PPAN, PPAT, PPCDC, PPFIA3, PPFIBP1, PPIB, PPIC, PPID, PPIE, PPIG, PPIH, PPIL4, PPIP5K2, PPM1A, PPM1B, PPM1F, PPM1G, PPM1H, PPM1K, PPOX, PPP1CB, PPP1CC, PPP1R10, PPP1R13L, PPP1R14B,
PPP1R16A, PPP1R18, PPP1R2, PPP1R21, PPP1R35, PPP1R37, PPP1R3B, PPP1R7, PPP1R9A, PPP1R9B, PPP2CB, PPP2R1A, PPP2R1B, PPP2R2A, PPP2R2D, PPP2R5A, PPP2R5B, PPP4R2, PPP4R3B, PPP6R2, PPP6R3, PPT2, PPTC7, PQBP1, PRADC1,
PRAG1, PRC1, PRCP, PRDM10, PRDM11, PRDM15, PRDX2, PRDX5, PREB, PRELID2, PRELID3B, PREX2, PRH1, PRICKLE1, PRICKLE4, PRIM1, PRIMPOL, PRKAB2, PRKAR1B, PRKCE, PRKCI, PRKCSH, PRKDC, PRKN, PRKRA,
PRLR, PRMT1, PRMT2IP, PRMT3, PROCA1, PROCR, PROKR1, PROM1, PROSER1, PRP4K, PRPF18, PRPF19, PRPF31, PRPF38A, PRPF38B, PRPF39, PRPF4, PRPF40B, PRPF6, PRPF8, PRR11, PRR15, PRR3, PRR4, PRR5,
PRR5L, PRRC1, PRRG2, PRRT1, PRRT2, PRSS12, PRSS16, PRTFDC1, PRTG, PRUNE1, PRXL2C, PSAP, PSD3, PSD4, PSEN1, PSENEN, PSMA1, PSMA2, PSMA3, PSMA4, PSMA6, PSMA8, PSMB1, PSMB3, PSMB6,
PSMB7, PSMB8, PSMB9, PSMC2, PSMC3IP, PSMD1, PSMD10, PSMD11, PSMD12, PSMD13, PSMD2, PSMD8, PSME1, PSME2, PSME3, PSME3IP1, PSMF1, PSMG1, PSMG3, PSMG4, PSPH, PSTK, PTBP1, PTBP2, PTCD1,
PTCD2, PTCD3, PTCH1, PTDSS1, PTEN, PTGES2, PTGFRN, PTGR2, PTK2B, PTOV1, PTP4A2, PTPA, PTPDC1, PTPN12, PTPN13, PTPN14, PTPN21, PTPN4, PTPRA, PTPRF, PTPRG, PTPRK, PTPRN, PTPRZ1, PTRH2,
PTRHD1, PTS, PTTG1IP, PTTG2, PUF60, PUM1, PUM2, PUM3, PUS1, PWWP3A, PXMP2, PXYLP1, PYCR2, PYGL, PYGO2, PYM1, PYROXD1, PYURF, PZP, QARS1, QDPR, QNG1, QPCT, QPCTL, QSOX1,
QTGAL, QTRT2, R3HCC1, R3HDM2, RAB10, RAB11A, RAB11B, RAB11FIP2, RAB11FIP3, RAB11FIP4, RAB14, RAB17, RAB21, RAB23, RAB25, RAB26, RAB27A, RAB29, RAB2A, RAB2B, RAB30, RAB33B, RAB35, RAB37, RAB3A,
RAB3D, RAB3GAP2, RAB40C, RAB4B, RAB5B, RAB5C, RAB5IF, RAB8A, RAB9A, RABEP2, RABEPK, RABGAP1L, RABGEF1, RABGGTA, RABIF, RABL3, RABL6, RACGAP1, RAD17, RAD23A, RAD51, RAD51C, RAD51D, RAD52, RAD54B,
RAD54L, RAD9A, RAET1L, RAF1, RAG1, RAI1, RALA, RALGAPA1, RALGAPA2, RALGDS, RAMAC, RANBP1, RANBP10, RANBP2, RANBP3, RANGAP1, RAP1GDS1, RAPGEF1, RAPGEF3, RAPGEF4, RAPGEFL1, RARG, RARS2, RASA1, RASAL2,
RASGRP2, RASL11A, RASSF1, RASSF3, RASSF4, RASSF6, RASSF7, RAVER1, RB1, RBBP5, RBCK1, RBFA, RBFOX2, RBIS, RBKS, RBL2, RBM12, RBM12B, RBM14, RBM15, RBM15B, RBM18, RBM22, RBM23, RBM24,
RBM26, RBM27, RBM28, RBM39, RBM45, RBM47, RBM5, RBM7, RBMXL1, RBPJL, RBSN, RBX1, RC3H1, RCAN1, RCBTB2, RCC1, RCC1L, RCCD1, RCE1, RCHY1, RCL1, RCOR1, RCOR3, RDH10, RDM1,
RECQL, RECQL4, RECQL5, REEP4, REEP5, REG4, RELA, RELCH, RELL2, REN, REPIN1, REPS1, RER1, RERE, RESF1, RETREG2, RETREG3, RETSAT, REV3L, REX1BD, REXO1, REXO5, RFC1, RFC2, RFT1,
RFX1, RFX2, RFX5, RGS12, RGS2, RGS9, RGS9BP, RHBDD3, RHEBL1, RHOC, RHOF, RHOG, RHOQ, RHOT1, RHPN1, RIBC1, RIC1, RIMKLB, RIMOC1, RIN1, RIN2, RIOK3, RIOX2, RIPK1, RIT1,
RLF, RLIG1, RMDN1, RMDN2, RMDN3, RMP64, RNASE4, RNASEH2A, RNASEK, RNASEK-C17orf49, RNASET2, RND3, RNF10, RNF103, RNF113A, RNF115, RNF122, RNF123, RNF126, RNF13, RNF130, RNF138, RNF139, RNF14, RNF141,
RNF144A, RNF145, RNF146, RNF168, RNF181, RNF185, RNF187, RNF19A, RNF213, RNF215, RNF216, RNF220, RNF25, RNF31, RNF38, RNF4, RNF40, RNF41, RNF44, RNF5, RNF6, RNF7, RNFT2, RNGTT, RNH1,
RNMT, RO60, ROCK1, ROGDI, ROMO1, ROR1, RPA2, RPAIN, RPAP2, RPAP3, RPF1, RPF2, RPGR, RPH3AL, RPL10, RPL11, RPL13A, RPL14, RPL18A, RPL19, RPL21, RPL22, RPL22L1, RPL23, RPL24,
RPL26, RPL26L1, RPL27, RPL27A, RPL28, RPL29, RPL3, RPL35, RPL35A, RPL36A, RPL36A-HNRNPH2, RPL36AL, RPL37, RPL37A, RPL39L, RPL4, RPL41, RPL5, RPL6, RPL7, RPL7A, RPL7L1, RPL8, RPL9, RPLP0,
RPN1, RPN2, RPP14, RPRD1A, RPRD1B, RPRD2, RPS11, RPS12, RPS13, RPS14, RPS15, RPS15A, RPS16, RPS18, RPS19, RPS2, RPS20, RPS21, RPS23, RPS25, RPS26, RPS27, RPS27L, RPS28, RPS29,
RPS3, RPS4X, RPS5, RPS6, RPS6KA1, RPS6KA2, RPS8, RPS9, RPSA, RPTOR, RPUSD2, RPUSD3, RRAGA, RRAGC, RRBP1, RRM2, RRP1, RRP8, RRS1, RSAD2, RSBN1, RSBN1L, RSF1, RSL1D1, RSL24D1,
RSPH3, RSPRY1, RSRC1, RSRC2, RSU1, RTEL1, RTEL1-TNFRSF6B, RTF1, RTF2, RTKN, RTN3, RTN4, RTRAF, RUBCN, RUFY2, RUFY4, RUNDC3B, RUSF1, RUVBL1, RUVBL2, RWDD1, RWDD2B, RWDD4, RXFP4, RYK,
S100A11, S100A14, S100A16, S100A2, S100A6, S1PR1, SAAL1, SAC3D1, SACK1B, SACK1D, SACM1L, SAE1, SAMD12, SAMM50, SAP18, SAP30, SAP30BP, SAR1A, SAR1B, SARAF, SARNP, SARS2, SART1, SART3, SAT1,
SAT2, SATB2, SAXO1, SAXO2, SBDS, SBF2, SBK1, SBNO2, SCAMP1, SCAMP3, SCAMP4, SCAMP5, SCAP, SCAPER, SCARA5, SCARB1, SCD5, SCIN, SCLT1, SCML1, SCN7A, SCNN1A, SCOC, SCP2, SCRN3,
SDAD1, SDC1, SDCBP, SDCBP2, SDCCAG8, SDE2, SDF2, SDF4, SDHAF1, SDHAF2, SDR39U1, SEC11A, SEC11C, SEC16B, SEC22A, SEC22C, SEC23A, SEC23B, SEC23IP, SEC24A, SEC24C, SEC31A, SEC61B, SEC62, SEC63,
SECISBP2, SECISBP2L, SEH1L, SEL1L, SEL1L2, SEL1L3, SELENOF, SELENOM, SEMA3F, SEMA3G, SEMA4B, SEMA4C, SENP3, SENP6, SENP8, SEPTIN10, SEPTIN11, SEPTIN2, SEPTIN5, SEPTIN7, SEPTIN8, SERAC1, SERGEF, SERHL2, SERP1,
SERPINB5, SERPINB6, SERTAD1, SERTAD2, SERTAD3, SESN1, SESN3, SET, SETD1A, SETD1B, SETD3, SETD4, SETD6, SETD9, SETDB1, SF3A3, SF3B2, SF3B4, SF3B5, SFI1, SFN, SFPQ, SFR1, SFSWAP, SFT2D1,
SFT2D3, SFXN4, SFXN5, SGK3, SGMS2, SGO1, SGO2, SGPL1, SGSH, SGSM3, SGTA, SGTB, SH2B1, SH2B3, SH2D2A, SH2D3A, SH2D6, SH3BGRL3, SH3BP1, SH3BP5L, SH3D19, SH3PXD2B, SH3RF2, SH3YL1, SHARPIN,
SHBG, SHC1, SHC4, SHCBP1, SHH, SHLD3, SHOC2, SIAH1, SIAH2, SIDT2, SIGIRR, SIGMAR1, SIK3, SIKE1, SIL1, SIM2, SIN3A, SIPA1L3, SIRAL2, SIRT1, SIRT2, SIRT3, SIRT4, SIRT6, SIVA1,
SIX4, SIX5, SKA2, SKIC2, SKIC8, SKIDA1, SKP2, SLC11A2, SLC15A4, SLC16A10, SLC16A3, SLC16A5, SLC17A3, SLC17A7, SLC18B1, SLC19A1, SLC19A2, SLC19A3, SLC1A5, SLC20A1, SLC22A23, SLC24A1, SLC25A12, SLC25A13, SLC25A15,
SLC25A16, SLC25A21, SLC25A25, SLC25A26, SLC25A29, SLC25A3, SLC25A32, SLC25A38, SLC25A39, SLC25A40, SLC25A42, SLC25A45, SLC25A46, SLC25A53, SLC25A6, SLC26A11, SLC26A2, SLC26A6, SLC27A2, SLC27A3, SLC27A5, SLC2A1, SLC2A11, SLC2A8, SLC30A1,
SLC30A10, SLC30A6, SLC30A7, SLC30A9, SLC31A1, SLC33A2, SLC35A2, SLC35A4, SLC35B1, SLC35B3, SLC35B4, SLC35D1, SLC35D4, SLC35E1, SLC35E3, SLC35E4, SLC35F5, SLC35H1, SLC36A4, SLC37A3, SLC38A2, SLC38A6, SLC38A9, SLC39A1, SLC39A10,
SLC39A13, SLC39A7, SLC39A8, SLC3A2, SLC41A1, SLC43A2, SLC44A1, SLC4A11, SLC4A1AP, SLC4A7, SLC4A8, SLC52A2, SLC5A6, SLC60A2, SLC67A2, SLC6A6, SLC71A1, SLC71A2, SLC7A6, SLC8B1, SLC9A1, SLC9A8, SLC9B2, SLCO2B1, SLCO4A1,
SLF1, SLIRP, SLMAP, SLPI, SLTM, SLX9, SMAD2, SMAD3, SMAD6, SMAD7, SMAP2, SMARCA2, SMARCAL1, SMARCB1, SMARCC1, SMARCC2, SMARCD2, SMARCE1, SMC1A, SMC4, SMC5, SMCO4, SMG1, SMG6, SMG8,
SMIM13, SMIM14, SMIM15, SMIM20, SMIM26, SMIM30, SMIM7, SMKR1, SMNDC1, SMOX, SMPD4, SMTN, SMU1, SMYD5, SNAP23, SNAP47, SNAPC2, SNAPC3, SNAPC5, SNAPIN, SND1, SNRNP25, SNRNP27, SNRPA1, SNRPB,
SNRPB2, SNRPD1, SNRPD2, SNRPD3, SNRPE, SNRPG, SNTB1, SNU13, SNX1, SNX11, SNX13, SNX14, SNX15, SNX16, SNX17, SNX19, SNX3, SNX5, SNX6, SNX8, SOBP, SOCS2, SOCS3, SOCS4, SOCS5,
SOCS7, SOD2, SORBS3, SORT1, SOS1, SOWAHC, SOWAHD, SOX5, SOX6, SOX7, SOX9, SP1, SP110, SP140L, SP7, SP8, SPA17, SPACA5, SPAG4, SPAG5, SPAG7, SPARCL1, SPATA1, SPATA13, SPATA17,
SPATA18, SPATA2, SPATA20, SPATA24, SPATA33, SPATA4, SPATA7, SPATS2, SPATS2L, SPC24, SPCS1, SPCS2, SPECC1, SPEF2, SPG7, SPICE1, SPIN2B, SPINDOC, SPINK4, SPINT1, SPMIP11, SPNS1, SPOP, SPPL2B, SPPL3,
SPRED1, SPRED2, SPRING, SPRTN, SPRY2, SPRY4, SPRYD3, SPSB3, SPSB4, SPTA1, SPTLC1, SPTLC2, SQLE, SQOR, SQSTM1, SRA1, SRCIN1, SREK1, SRF, SRGAP1, SRGAP3, SRI, SRP14, SRP19, SRP54,
SRPK1, SRPRA, SRR, SRRM1, SRRM2, SRRM3, SRRM5, SRSF1, SRSF11, SRSF2, SRSF4, SRSF5, SRSF6, SRSF9, SSC4D, SSH2, SSNA1, SSR1, SSR3, SSR4, SSTR5, SSU72, ST3GAL2, ST3GAL3, ST6GAL2,
ST6GALNAC2, ST8SIA1, STAG1, STAM, STAM2, STAMBP, STAP2, STARD10, STARD13, STARD3NL, STARD4, STARD5, STARD6, STARD7, STAT1, STAT2, STAT3, STAT5A, STAU2, STC2, STEAP1, STEAP2, STIL, STIM1, STIM2,
STIP1, STK11IP, STK16, STK17B, STK35, STK36, STK4, STMN1, STMN3, STMP1, STN1, STPG1, STPG2, STRADB, STRBP, STRIP2, STRN, STRN3, STT3B, STX11, STX12, STX18, STX3, STX5, STX7,
STXBP3, STXBP4, STYK1, STYXL1, SUB1, SUCLA2, SUCLG2, SUCO, SUGCT, SUGP1, SUGP2, SULT1A1, SULT6B1, SUMF1, SUN1, SUPT3H, SUPT5H, SUPT6H, SUPT7L, SUPV3L1, SURF1, SURF2, SUSD1, SUV39H1, SUV39H2,
SVIL, SWI5, SWT1, SYAP1, SYCE1L, SYCE2, SYCE3, SYF2, SYMPK, SYN2, SYNCRIP, SYNGAP1, SYNPR, SYNRG, SYPL1, SYT1, SZRD1, SZT2, TAB1, TACC2, TACO1, TADA3, TAF10, TAF12, TAF13,
TAF1A, TAF1B, TAF1D, TAF2, TAF3, TAF4B, TAF5, TAF6L, TAF9, TAGLN2, TALDO1, TAMM41, TANC1, TANK, TAOK3, TAP1, TAP2, TARBP2, TARDBP, TARS2, TARS3, TAS1R1, TAS2R14, TASOR, TASP1,
TATDN1, TAX1BP3, TBC1D13, TBC1D14, TBC1D16, TBC1D17, TBC1D19, TBC1D22A, TBC1D22B, TBC1D23, TBC1D25, TBC1D5, TBC1D8B, TBCCD1, TBCE, TBCK, TBK1, TBL1X, TBL1XR1, TBL2, TBL3, TBP, TBX1, TBXAS1, TC2N,
TCEA1, TCEANC, TCEANC2, TCERG1, TCF12, TCF19, TCF3, TCF7L2, TCHP, TCIRG1, TCN1, TCP11L2, TCTN3, TDP2, TDRD3, TDRKH, TEAD4, TECPR2, TEDC1, TEFM, TELO2, TEN1, TENT5A, TEPSIN, TERF2,
TEX10, TEX14, TEX2, TEX264, TEX30, TEX9, TFAP2A, TFAP4, TFB1M, TFB2M, TFCP2, TFDP1, TFG, TFPT, TGFA, TGFBR3L, TGIF1, TGS1, THADA, THAP1, THAP10, THAP12, THAP5, THAP6, THAP7,
THAP8, THAP9, THBS3, THBS4, THEM4, THEM6, THG1L, THOC1, THOC2, THOC5, THOC6, THRAP3, THTPA, THUMPD1, THUMPD2, THUMPD3, TICAM1, TIGD1, TIGD2, TIGD6, TIMCC, TIMM10, TIMM10B, TIMM17B, TIMM22,
TIMM23B, TIMM44, TIMM50, TIMM8A, TIMM9, TIMMDC1, TIPIN, TJAP1, TJP1, TJP2, TJP3, TK1, TK2, TKFC, TLCD1, TLCD3B, TLE1, TLE3, TLE6, TLL2, TLN1, TLNRD1, TLR5, TM2D1, TM2D2,
TM2D3, TM4SF5, TM7SF3, TM9SF1, TM9SF2, TM9SF4, TMA7, TMBIM4, TMBIM6, TMC7, TMCC1, TMCO1, TMCO6, TMED10, TMED2, TMED3, TMED5, TMED8, TMEM101, TMEM102, TMEM105, TMEM106C, TMEM11, TMEM126A, TMEM127,
TMEM128, TMEM131, TMEM141, TMEM147, TMEM14A, TMEM14B, TMEM165, TMEM167A, TMEM167B, TMEM170A, TMEM176A, TMEM179B, TMEM182, TMEM183A, TMEM184A, TMEM184C, TMEM185B, TMEM198, TMEM205, TMEM208, TMEM216, TMEM217, TMEM219, TMEM222, TMEM232,
TMEM234, TMEM237, TMEM238L, TMEM242, TMEM243, TMEM245, TMEM248, TMEM250, TMEM258, TMEM259, TMEM260, TMEM33, TMEM35B, TMEM38A, TMEM39A, TMEM41A, TMEM41B, TMEM43, TMEM50B, TMEM52, TMEM59, TMEM60, TMEM62, TMEM63A, TMEM65,
TMEM67, TMEM69, TMEM70, TMEM80, TMEM91, TMEM97, TMEM9B, TMOD3, TMPRSS11B, TMPRSS4, TMSB4X, TMSB4Y, TMT1A, TMUB1, TMUB2, TMX1, TMX3, TNFAIP3, TNFRSF19, TNFSF10, TNFSF9, TNIP1, TNK2, TNKS, TNPO1,
TNRC6B, TOB1, TOE1, TOLLIP, TOM1L1, TOMM20, TOMM22, TOMM34, TOP1, TOP1MT, TOP2B, TOPORS, TOR1A, TOR3A, TOX4, TP53, TP53BP2, TP53RK, TP53TG5, TPCN1, TPCN2, TPD52L1, TPD52L2, TPGS1, TPGS2,
TPK1, TPM1, TPM2, TPMT, TPRN, TPST1, TPX2, TRA2B, TRABD2A, TRADD, TRAF2, TRAF4, TRAFD1, TRAIP, TRAJ16, TRAK1, TRAK2, TRAM1, TRAP1, TRAPPC1, TRAPPC11, TRAPPC13, TRAPPC14, TRAPPC2, TRAPPC2B,
TRAPPC4, TRAPPC5, TRAPPC6B, TRAPPC9, TRBV14, TRDMT1, TREX1, TRIM13, TRIM21, TRIM23, TRIM24, TRIM29, TRIM35, TRIM36, TRIM37, TRIM45, TRIM46, TRIM47, TRIM5, TRIM7, TRIM8, TRIM9, TRIO, TRIP10, TRIP12,
TRIR, TRIT1, TRMT10A, TRMT10C, TRMT11, TRMT112, TRMT13, TRMT1L, TRMT2A, TRMT44, TRMT5, TRMT61A, TRMT61B, TRNAU1AP, TRPM4, TRPT1, TRPV2, TRUB2, TSC1, TSC22D1, TSC22D2, TSEN2, TSFM, TSGA10, TSLIG2,
TSLIG3A, TSLIG3B, TSLIG3C, TSNAXIP1, TSPAN1, TSPAN12, TSPAN13, TSPAN3, TSPAN31, TSPAN5, TSPAN7, TSSC4, TTC14, TTC19, TTC22, TTC3, TTC31, TTC32, TTC38, TTC4, TTC5, TTC6, TTC9, TTC9C, TTF2,
TTI1, TTI2, TTK, TTL, TTLL1, TTLL7, TTPAL, TUBA4A, TUBB, TUBB4B, TUBG1, TUBGCP3, TUBGCP6, TUFM, TUFT1, TUT1, TUT4, TUT7, TVP23B, TWF1, TWSG1, TXLNA, TXNDC11, TXNDC15, TXNDC16,
TXNDC17, TXNL1, TXNL4A, TXNRD1, TYK2, TYMS, TYSND1, TYW1, TYW3, TYW5, TZMP1, U2AF1L4, U2AF2, UACA, UAP1, UBA1, UBA2, UBA52, UBAP2L, UBASH3B, UBB, UBC, UBE2A, UBE2D2, UBE2D3,
UBE2G1, UBE2I, UBE2J2, UBE2M, UBE2N, UBE2Q1, UBE2Q2, UBE2S, UBE2W, UBE2Z, UBE3A, UBE3C, UBE4A, UBE4B, UBFD1, UBIAD1, UBL5, UBL7, UBN1, UBN2, UBOX5, UBQLN1, UBR1, UBR2, UBR4,
UBR7, UBXN1, UBXN2B, UBXN4, UBXN7, UBXN8, UCHL5, UCP2, UEVLD, UFC1, UFD1, UFL1, UFSP1, UFSP2, UGGT1, UGGT2, UGP2, UGT1A4, UGT1A6, UGT8, UHRF2, UIMC1, ULBP1, ULK3, UNC119,
UNC119B, UNC13B, UNC45A, UNC50, UNG, UNKL, UPF2, UPF3B, UPK1A, UPP1, UQCC1, UQCC2, UQCC5, UQCR10, UQCR11, UQCRB, UQCRC1, UQCRH, UQCRQ, URGCP, URM1, UROD, USE1, USF1, USF3,
USH1C, USP1, USP11, USP12, USP16, USP19, USP20, USP21, USP22, USP24, USP28, USP3, USP32, USP33, USP34, USP4, USP40, USP42, USP43, USP45, USP47, USP48, USP49, USP53, USP54,
USP7, USP8, USPL1, UTP15, UTP18, UTP23, UTP6, UVRAG, UXS1, UXT, VAC14, VAMP4, VAMP8, VAPA, VAPB, VCF1, VCF2, VCP, VCPKMT, VEGFA, VEZT, VGLL4, VILL, VIM, VIPAS39,
VIRMA, VKORC1, VMA12, VMA22, VMAC, VMP1, VPS13B, VPS26B, VPS26C, VPS28, VPS33A, VPS35L, VPS37A, VPS37B, VPS37C, VPS39, VPS41, VPS4B, VPS51, VPS52, VPS72, VPS8, VRK2, VRK3, VSIG10,
VSNL1, VTA1, VTI1A, VWA3B, WAC, WAPL, WARS1, WARS2, WASF1, WASF2, WASHC2A, WBP1, WBP1L, WBP2, WBP4, WDCP, WDFY1, WDFY2, WDHD1, WDPCP, WDR11, WDR12, WDR13, WDR19, WDR20,
WDR25, WDR27, WDR3, WDR31, WDR35, WDR4, WDR41, WDR43, WDR45B, WDR47, WDR5, WDR53, WDR54, WDR55, WDR59, WDR7, WDR70, WDR73, WDR76, WDR81, WDR83, WDR83OS, WDR87, WDR93, WDTC1,
WEE1, WFDC3, WFS1, WHAMM, WIPF2, WIPI1, WIPI2, WNK2, WNK4, WNT1, WRAP53, WSB2, WTAP, WWOX, XBP1, XDH, XKR9, XPNPEP1, XPO1, XPO6, XPOT, XRCC2, XRCC3, XRCC4, XRCC5,
XRCC6, XRN2, XRRA1, XXYLT1, XYLB, YAP1, YARS2, YBEY, YBX2, YBX3, YIPF3, YIPF5, YIPF6, YIPF7, YJU2B, YKT6, YOD1, YPEL2, YPEL5, YTHDC2, YTHDF1, YTHDF2, YTHDF3, YWHAB, YWHAH,
YWHAQ, YWHAZ, ZAR1L, ZBED11, ZBED6, ZBED8L, ZBTB1, ZBTB11, ZBTB14, ZBTB17, ZBTB21, ZBTB22, ZBTB25, ZBTB3, ZBTB35, ZBTB37, ZBTB43, ZBTB45, ZBTB6, ZBTB7C, ZBTB9, ZC2HC1A, ZC2HC1C, ZC3H10, ZC3H11A,
ZC3H12A, ZC3H13, ZC3H14, ZC3H15, ZC3H3, ZC3H6, ZC3H7A, ZC3H8, ZC3HAV1, ZC3HAV1L, ZCCHC2, ZCCHC4, ZCCHC8, ZCCHC9, ZDHHC16, ZDHHC17, ZDHHC5, ZDHHC6, ZDHHC7, ZEB1, ZFAND1, ZFAND2A, ZFAND4, ZFAND5, ZFAND6,
ZFAT, ZFHX2, ZFHX3, ZFP1, ZFP36, ZFP36L1, ZFP64, ZFTRAF1, ZFYVE1, ZFYVE16, ZFYVE27, ZGPAT, ZGRF1, ZHX1, ZHX1-C8orf76, ZKSCAN1, ZKSCAN5, ZMAT1, ZMAT2, ZMAT5, ZMPSTE24, ZMYM1, ZMYM2, ZMYM4, ZMYM5,
ZMYM6, ZNF106, ZNF133, ZNF136, ZNF14, ZNF143, ZNF160, ZNF174, ZNF180, ZNF182, ZNF184, ZNF189, ZNF19, ZNF195, ZNF197, ZNF2, ZNF200, ZNF205, ZNF207, ZNF212, ZNF213, ZNF215, ZNF217, ZNF226, ZNF229,
ZNF23, ZNF232, ZNF24, ZNF248, ZNF25, ZNF250, ZNF26, ZNF263, ZNF274, ZNF280D, ZNF281, ZNF282, ZNF292, ZNF302, ZNF321P, ZNF326, ZNF33A, ZNF33B, ZNF343, ZNF35, ZNF354B, ZNF367, ZNF383, ZNF391, ZNF395,
ZNF398, ZNF408, ZNF41, ZNF410, ZNF425, ZNF426, ZNF428, ZNF436, ZNF440, ZNF441, ZNF444, ZNF445, ZNF446, ZNF451, ZNF473, ZNF48, ZNF484, ZNF487, ZNF490, ZNF501, ZNF502, ZNF507, ZNF514, ZNF524, ZNF526,
ZNF554, ZNF555, ZNF558, ZNF563, ZNF564, ZNF57, ZNF576, ZNF580, ZNF581, ZNF585B, ZNF593, ZNF594, ZNF608, ZNF611, ZNF613, ZNF616, ZNF619, ZNF620, ZNF621, ZNF622, ZNF623, ZNF624, ZNF627, ZNF629, ZNF639,
ZNF644, ZNF654, ZNF672, ZNF674, ZNF684, ZNF695, ZNF696, ZNF700, ZNF701, ZNF706, ZNF707, ZNF709, ZNF717, ZNF721, ZNF740, ZNF747, ZNF76, ZNF764, ZNF768, ZNF771, ZNF774, ZNF775, ZNF778, ZNF785, ZNF786,
ZNF787, ZNF789, ZNF79, ZNF799, ZNF80, ZNF800, ZNF816, ZNF823, ZNF827, ZNF83, ZNF830, ZNF839, ZNF843, ZNF846, ZNF862, ZNF865, ZNF92, ZNFX1, ZNHIT3, ZNHIT6, ZNRF1, ZNRF2, ZP3, ZRSR2, ZSCAN10,
ZSCAN16, ZSCAN20, ZSCAN21, ZSCAN25, ZSCAN29, ZSCAN31, ZSCAN32, ZSCAN9, ZSWIM1, ZSWIM3, ZSWIM4, ZSWIM6, ZSWIM7, ZWILCH, ZWINT
